Relations of Homo sapiens SLC24A3 in curated interaction databases, through Pathway Commons

SLC24A3 interacts with DPY19L1 (BioGRID) [PMID 33961781]; ELOVL4 (BioGRID) [PMID 33961781]; FADS1 (BioGRID) [PMID 33961781]; FAM8A1 (BioGRID) [PMID 33961781]; GPR89A (BioGRID) [PMID 33961781]; GPR89B (BioGRID) [PMID 33961781]; HMGCR (BioGRID) [PMID 33961781]; LDHC (BioGRID) [PMID 33961781]; LPCAT3 (BioGRID) [PMID 33961781]; MBOAT7 (BioGRID) [PMID 33961781]; MTX3 (BioGRID) [PMID 33961781]; NAT14 (BioGRID) [PMID 33961781]; PXMP2 (BioGRID) [PMID 33961781]; SLC29A1 (BioGRID) [PMID 33961781]; SLC30A5 (BioGRID) [PMID 33961781]; SLC30A6 (BioGRID) [PMID 33961781]; SLC35B2 (BioGRID) [PMID 33961781]; SYVN1 (BioGRID) [PMID 33961781]; UBXN8 (BioGRID) [PMID 33961781].